Organism: Sus scrofa
Source: Gene Ontology annotations
Aspect: molecular function
Evidence codes: IBA biological aspect of ancestor; IEA electronic annotation

Genes annotated directly (3):
- ANGPTL3 (angiopoietin like 3): enables, IBA; IEA
- ANXA1 (annexin A1): enables, IEA
- ANXA2 (annexin A2): enables, IEA

GO term: phospholipase inhibitor activity
Binds to and stops, prevents or reduces the activity of a phospholipase, an enzyme that catalyzes of the hydrolysis of a phospholipid.
Identifier: GO:0004859
Parent terms: is a lipase inhibitor activity
Child terms with annotated genes: phospholipase A2 inhibitor activity (1)
